Set: Notch low vs. high increased
Species: Homo sapiens
Database: Enrichr library Enrichr Users Contributed Lists 2020
Set type: gene lists contributed by users
Resource: https://maayanlab.cloud/Enrichr

Genes (873):
A4GALT, ABCA3, ABCC1, ABCC4, ABCC5, ABI2, ABI3BP, ABR, ACAP1, ACHE, ACSL4, ADAM9, ADAMTS1, ADAMTS10, ADAMTS5, ADCY3, ADCY4, ADCY5, ADCY7, ADPRH, AEBP1, AFAP1, AFG2A, AHNAK, AIF1L,
AKAP7, AKR1B10, AKR1B15, AKT3, ALMS1, ALPK1, AMPD3, ANGPTL2, ANK2, ANK3, ANKRD1, ANKRD11, ANKRD6, ANTXR1, ANXA1, ANXA3, AP1G2, AP3M2, APH1B, APOBEC3B, APOBEC3D, APOBEC3F, APOBEC3G, APOBEC3H, AQP1,
ARAP3, ARHGAP18, ARHGAP23, ARHGAP27, ARHGEF10, ARHGEF17, ARHGEF2, ARHGEF3, ARHGEF6, ARID2, ARL15, ARL4C, ARMCX1, ARMCX2, ARNT2, ASAP1, ASCC3, ASPN, ATP1B3, ATP2A3, ATP8A1, ATP8B2, B3GNT7, B3GNT9, BAALC,
BACE2, BATF, BBS5, BBX, BCAT1, BCL11B, BCL2, BDKRB2, BEX4, BHLHE41, BICC1, BNIP3L, BRD10, BTN2A1, BTN2A2, BTN2A3P, C2CD3, C7, CALCRL, CALHM2, CAP2, CAPG, CAPN2, CAPN6, CARD11,
CASP2, CAV1, CBLB, CCDC14, CCDC146, CCDC3, CCDC80, CCDC88C, CCL18, CCL19, CCL2, CCL21, CCL3, CCL3L1, CCL3L3, CCND2, CCR5, CD109, CD2, CD24, CD248, CD27, CD34, CD37, CD3D,
CD3E, CD44, CD5, CD59, CD6, CD69, CD8A, CD9, CD93, CD96, CDC42EP3, CDH11, CDH19, CDH6, CDKN2A, CDKN2B, CDR2L, CELF2, CEP68, CERCAM, CFTR, CH25H, CHD3, CHIC1, CHIT1,
CHST2, CHST3, CHSY1, CIITA, CILP, CLDN11, CLDN4, CLDN7, CLEC14A, CLIC6, CLIP2, CLIP3, CLSTN1, CMTM3, CNOT6, CNTN4, COL12A1, COL14A1, COL16A1, COL1A1, COL1A2, COL3A1, COL4A1, COL4A2, COL4A4,
COL5A1, COL6A3, CPXM2, CPZ, CREB3L2, CREB5, CRIM1, CRIP1, CRISPLD2, CROCC, CRYAB, CRYBG3, CSGALNACT1, CSPG4, CTBP2, CTSK, CTTNBP2NL, CXCL1, CXCL10, CXCL2, CXCL3, CXCL5, CXCL6, CXCL9, CXCR4,
CYBRD1, CYTH3, CYTIP, CYYR1, DACT1, DACT3, DBN1, DBNDD1, DBNDD2, DCDC2, DCN, DDHD1, DDR1, DEF6, DENND2A, DERL3, DGKA, DHRS9, DHX57, DKK3, DLG3, DLG4, DMPK, DMTF1, DNAJA4,
DNAJB5, DNAJC10, DNAL1, DNMT3A, DOCK9, DPT, DPYSL2, DPYSL3, DTNA, DTX3, DUOX2, DUSP2, DUSP4, DZIP1, EDN1, EDNRA, EFEMP1, EFEMP2, EFHC1, EFNB2, EGLN3, EGR3, EHBP1L1, EHD2, EHF,
ELK3, ELOVL7, EMB, EMCN, EML1, ENAH, ENDOD1, ENO2, ENTPD1, EPB41L2, EPB41L4A, EPCAM, EPHA3, ETS1, ETV4, EVC, F13A1, F2R, F2RL1, F3, FAIM, FAM180A, FAR1, FBLIM1, FBLN1,
FBLN2, FBLN5, FBN1, FBXL7, FCHSD1, FGD3, FGD5, FGD6, FGFR2, FHOD1, FIBIN, FILIP1L, FKBP10, FKTN, FLNA, FLNC, FLRT2, FMNL3, FMOD, FNDC1, FOXC1, FOXF1, FRAS1, FRZB, FSTL3,
FUBP1, FUT4, FUT8, FZD1, FZD6, FZD7, GABBR1, GABRB3, GALNT3, GALNT4, GALNT7, GAS1, GAS7, GATA3, GCK, GEM, GFPT2, GJA1, GJA5, GJD3, GLIPR2, GLIS2, GLIS3, GLS, GNPDA2,
GOLM1, GPATCH2, GPC4, GPD1L, GPD2, GPNMB, GPR183, GPRASP1, GPRC5B, GPSM1, GPX8, GYPC, GZMK, HAND2, HAS2, HDAC7, HEG1, HEPH, HEYL, HK1, HNRNPH1, HS3ST1, HS3ST2, HSPB6, HSPG2,
ID4, IER3, IFI27, IFI27L1, IFI27L2, IFT140, IFT52, IFT57, IFT80, IGF1R, IGF2BP2, IGFBP5, IGFBP7, IGSF3, IKZF2, IL18, IL2RG, IL34, IL6, IL7R, INPP5F, IQCK, IQGAP1, ISLR, ISYNA1,
ITGA2, ITGA3, ITGA7, ITGAV, ITGAX, ITGB4, ITGB8, ITGBL1, ITIH5, ITK, ITPKB, ITPR1, ITPR3, JAG1, JAG2, JAK3, JAM3, KCNJ16, KCNS3, KCTD12, KCTD17, KCTD7, KIAA0753, KIDINS220, KIF21B,
KIF3A, KIFAP3, KITLG, KLF4, KLRC4-KLRK1, KLRK1, KRT23, KRT7, KRT80, KSR1, LAMA2, LAMA4, LAMB1, LAMC2, LAMC3, LAT, LBH, LCK, LDOC1, LFNG, LGALS3, LGR6, LIF, LIMA1, LLGL1,
LMOD1, LOXL1, LOXL2, LOXL4, LPAR2, LPCAT4, LRRC32, LRRC8C, LRRK1, LSP1, LTB, LTBP2, LTBP4, LUC7L3, LUM, LUZP1, LXN, LY75, LY75-CD302, LYZ, MAB21L2, MACC1, MALAT1, MALL, MAML2,
MAP1B, MAP2, MAP3K1, MAP4K1, MAP7D1, MAPK13, MARCKS, MARVELD1, MBD5, MCAM, MDK, MDM4, MECOM, MEF2C, MEGF6, MEIS1, MFAP4, MFGE8, MFRP, MFSD6, MGA, MGP, MICAL1, MICALL2, MICOS10-NBL1,
MITF, MMP14, MMP2, MMP7, MMP9, MMRN1, MMRN2, MNDA, MOXD1, MRAS, MRC2, MSC, MSRB3, MTHFD2, MTMR11, MTMR2, MUC20, MUC5B, MXRA8, MYADM, MYH11, MYLIP, MYO1G, MYO5A, MYO5C,
MYO6, MYO7B, MYOF, NAA40, NAP1L1, NAV1, NBEAL2, NBL1, NCAM1, NCEH1, NCK2, NCOA3, NCS1, NDN, NEO1, NES, NEURL3, NFASC, NFATC1, NFATC4, NFE2L3, NFKBIE, NFYA, NIN, NIPAL2,
NLGN4X, NLGN4Y, NLRC3, NLRP1, NOTCH3, NOTCH4, NPNT, NPTXR, NRARP, NRF1, NSMAF, NT5DC2, NTRK2, ODF2L, OGN, OGT, OLFML2A, ORAI2, OSBPL3, PACRGL, PACS1, PAG1, PALLD, PAM, PAPLN,
PAPOLG, PAPSS1, PAQR5, PAQR8, PARM1, PARP8, PBX1, PCGF2, PDE4D, PDE5A, PDE7A, PDGFA, PDGFB, PDGFD, PDGFRA, PDGFRB, PDLIM3, PDLIM7, PDP1, PDZK1IP1, PEA15, PEAR1, PECAM1, PFKP, PGM2L1,
PHC1, PHF19, PHF21A, PHIP, PHLDB1, PIAS3, PIK3R3, PIP5K1C, PKHD1, PLA2G4C, PLA2G5, PLA2G7, PLAGL1, PLAT, PLAU, PLCD3, PLCXD3, PLEKHG2, PLEKHO1, PLP2, PLVAP, PLXDC2, PLXNA1, PMEPA1, PMP22,
PNMA1, POC1B-GALNT4, PODN, PODXL, POGZ, POU2AF1, PPP1R12B, PPP1R16B, PPP2R3A, PRDM1, PRELP, PRICKLE1, PRICKLE2, PRKAA2, PRKCH, PRKX, PRKY, PRMT2, PROM1, PRSS22, PRSS23, PSTPIP1, PTGDS, PTGER4, PTGIR,
PTGIS, PTGS2, PTK7, PTN, PTP4A3, PTPN13, PTPN7, PTPRN2, PYHIN1, RAB11FIP1, RAB34, RAB3IP, RALGAPB, RAP1GAP2, RAP2B, RAPGEF3, RARG, RARRES1, RASAL2, RASAL3, RAVER2, RBM12, RBM12B, RBM3, RBMS2,
RCAN2, RGS1, RGS10, RGS2, RGS4, RGS5, RHBDF1, RHOH, RIMKLB, RIT1, RNF122, ROBO1, RPPH1, RRAD, S100A11, S100A6, SACS, SARM1, SCAMP5, SCARF2, SCRN1, SCTR, SEL1L3, SEMA3B, SEMA3G,
SEMA4A, SEMA4D, SEMA5A, SEMA6D, SEMA7A, SENP1, SENP7, SERPINE2, SERPINH1, SEZ6L2, SFXN3, SGCA, SGCD, SH3PXD2B, SH3RF1, SH3RF3, SH3YL1, SHROOM4, SLAMF7, SLAMF8, SLC12A2, SLC22A17, SLC25A24, SLC25A36, SLC26A2,
SLC2A1, SLC2A14, SLC2A3, SLC34A2, SLC36A1, SLC38A1, SLC39A10, SLC45A4, SLC6A6, SLC7A1, SLC9A1, SLC9D1, SLCO2A1, SLCO3A1, SLFN11, SLFN13, SLFN5, SLIT3, SMARCD3, SMOC2, SNAI1, SOCS5, SOD3, SOX4, SOX9,
SP4, SPARC, SPARCL1, SPATS2, SPINT1, SPINT2, SPN, SPOCK2, SPON1, SPP1, SPRED1, SPRY1, SRPX, ST14, STC1, STK17B, STK39, STK4, STMN3, STON1, STON1-GTF2A1L, STXBP1, STXBP5, SULF1, SVEP1,
SWAP70, SYK, SYN1, SYNGAP1, SYT11, SYT13, SYTL2, TACC1, TACSTD2, TAGAP, TANC1, TANC2, TASP1, TAX1BP3, TBC1D10C, TBC1D9, TBX2, TC2N, TCEAL3, TCEAL5, TCF21, TCF4, TEAD2, TET2, TGFB2,
TGFBI, THBS2, THY1, TIMP1, TIMP2, TMC5, TMEM132A, TMEM164, TMEM168, TMEM51, TMOD2, TMX3, TNC, TNFAIP2, TNFAIP3, TNFAIP8, TNFRSF19, TNFRSF21, TNXA, TNXB, TP53BP1, TP53I11, TPM1, TPM2, TPM4,
TRAF1, TRAF5, TREM2, TRERF1, TRNP1, TRPS1, TSHZ3, TSPAN15, TTC9, TTLL3, TUBA1A, TUSC3, UAP1L1, UBAP2L, UBD, UBE2Q2, UNC13D, UNC5B, UPF3A, UTRN, VAMP1, VASH1, VAV3, VCAN, VDR,
VEGFC, VGLL4, VIM, VPS13C, VSIG2, VTCN1, VWF, WDFY4, WDR35, WDR47, WIPF1, WRN, YLPM1, YWHAB, ZAP70, ZBED5, ZBTB4, ZBTB40, ZBTB46, ZDHHC1, ZFC3H1, ZFPM2, ZMIZ1, ZNF117, ZNF124,
ZNF136, ZNF143, ZNF25, ZNF486, ZNF490, ZNF506, ZNF512, ZNF532, ZNF595, ZNF618, ZNF670, ZNF679, ZNF708, ZNF716, ZNF718, ZNF722, ZNF726, ZNF728, ZNF732, ZNF735, ZNF880, ZNF90, ZSWIM4
